Organism: Homo sapiens
Source: Harmonizome dataset Pathway Commons Protein-Protein Interactions
Set type: interacting protein
Association: protein-protein associations from low-throughput or high-throughput protein-protein interaction data
Measurement: association by data aggregation

Genes (17):
CBX3, PGAM5, GTF2I, EHMT2, SHLD1, ZNF644, UBC, EHMT1, POGZ, RCN2, CBX1, CHAMP1, CALU, ZMYM4, ALDH3A2, RCN1, MAD2L2

Set: FAM35A
family with sequence similarity 35, member A.  (NCBI Entrez Gene Database, 54537)
Link: http://www.ncbi.nlm.nih.gov/gene/54537
